# regulation of CD40 signaling pathway

Organism: Gallus gallus
Source: Gene Ontology annotations
Aspect: biological process
Evidence codes: IEA electronic annotation

Any process that modulates the frequency, rate or extent of signaling via the CD40 signaling pathway.

Genes annotated directly (1):
- SHARPIN (SHANK associated RH domain interactor): involved in, IEA

Further genes annotated to more specific terms (1):
TNFAIP3

Identifier: GO:2000348
Synonyms: regulation of CD40 signalling pathway
Parent terms: is a regulation of signal transduction
Regulates: regulates CD40 signaling pathway
Child terms with annotated genes: negative regulation of CD40 signaling pathway (1)
